oocyte septum formation variant
Caenorhabditis elegans, WormBase phenotype annotations

Animals exhibit variations in the partitioning of oocytes from each other compared to control animals.

Identifier: WBPhenotype:0001810
Parent terms: is a somatic gonad development variant

Genes whose perturbation gives this phenotype (168):
- rab-1: (RNAi) WBPaper00038381
- cyk-4: (RNAi) WBPaper00038381
- sec-24.1: (RNAi) WBPaper00038381
- atx-2: (RNAi) WBPaper00038381
- vha-10: (RNAi) WBPaper00038381
- ipgm-1 (2,3-bisphosphoglycerate-independent phosphoglycerate mutase): (RNAi) WBPaper00038381
- thoc-2 (THO complex subunit 2): (RNAi) WBPaper00038381
- rpn-2: (RNAi) WBPaper00038381
- acs-1: (RNAi) WBPaper00038381
- pbs-6: (RNAi) WBPaper00038381
- atad-3: (RNAi) WBPaper00038381
- nsf-1: (RNAi) WBPaper00038381
- stt-3: (RNAi) WBPaper00038381
- R186.8: (RNAi) WBPaper00038381
- T01C3.11: (RNAi) WBPaper00038381
- dgtr-1: (RNAi) WBPaper00038381
- atp-3: (RNAi) WBPaper00038381
- ykt-6: (RNAi) WBPaper00038381
- pbs-3: (RNAi) WBPaper00038381
- let-754: (RNAi) WBPaper00038381
- pas-6: (RNAi) WBPaper00038381
- copg-1: (RNAi) WBPaper00038381
- Y54F10AR.1: (RNAi) WBPaper00038381
- eef-1G: (RNAi) WBPaper00038381
- syx-4 (Putative syntaxin-4): (RNAi) WBPaper00038381
- copa-1: (RNAi) WBPaper00038381
- vha-14: (RNAi) WBPaper00038381
- perm-5: (RNAi) WBPaper00038381
- tpxl-1: (RNAi) WBPaper00038381
- hsp-90: (RNAi) WBPaper00038381
- pbs-4: (RNAi) WBPaper00038381
- uri-1: (RNAi) WBPaper00038381
- gna-2 (glucosamine-phosphate N-acetyltransferase): (RNAi) WBPaper00038381
- pat-4: (RNAi) WBPaper00038381
- nmt-1: (RNAi) WBPaper00038381
- ccf-1: (RNAi) WBPaper00038381
- evl-20: (RNAi) WBPaper00038381
- plc-3: (RNAi) WBPaper00038381
- let-526: (RNAi) WBPaper00038381
- kdp-1: (RNAi) WBPaper00038381
- pbs-7: (RNAi) WBPaper00038381
- snap-1: (RNAi) WBPaper00038381
- lgc-46: (RNAi) WBPaper00038381
- cyk-3: (RNAi) WBPaper00038381
- eef-2: (RNAi) WBPaper00038381
- sca-1: (RNAi) WBPaper00038381
- sec-16A.1: (RNAi) WBPaper00038381
- pat-3: (RNAi) WBPaper00038381
- srpa-68: (RNAi) WBPaper00038381
- hsp-1: (RNAi) WBPaper00038381
- E02H9.3: (RNAi) WBPaper00038381
- lin-3: (RNAi) WBPaper00038381
- E03H4.8: (RNAi) WBPaper00038381
- vha-1: (RNAi) WBPaper00038381
- vha-19: (RNAi) WBPaper00038381
- ppk-1: (RNAi) WBPaper00038381
- algn-2: (RNAi) WBPaper00038381
- rog-1: (RNAi) WBPaper00038381
- smgl-1: (RNAi) WBPaper00038381
- tkr-3: (RNAi) WBPaper00038381
- mdt-18: (RNAi) WBPaper00038381
- rpt-4: (RNAi) WBPaper00038381
- dut-1: (RNAi) WBPaper00038381
- plk-1: (RNAi) WBPaper00038381
- emb-9: (RNAi) WBPaper00038381
- vha-9: (RNAi) WBPaper00038381
- ttr-14: (RNAi) WBPaper00038381
- act-4: (RNAi) WBPaper00038381
- rpl-7A: (RNAi) WBPaper00038381
- T05H4.11: (RNAi) WBPaper00038381
- ndub-10: (RNAi) WBPaper00038381
- rpt-1: (RNAi) WBPaper00038381
- copd-1: (RNAi) WBPaper00038381
- aco-2: (RNAi) WBPaper00038381
- kin-18: (RNAi) WBPaper00038381
- mpk-1: (RNAi) WBPaper00028947
- tat-5: (RNAi) WBPaper00038381
- atp-4: (RNAi) WBPaper00038381
- mfsd-13.2: (RNAi) WBPaper00038381
- wee-1.3: (RNAi) WBPaper00038381
- use-1: (RNAi) WBPaper00038381
- mat-3: (RNAi) WBPaper00038381
- pqn-80: (RNAi) WBPaper00038381
- dyn-1: (RNAi) WBPaper00038381
- copb-1: (RNAi) WBPaper00038381
- osgn-1: (RNAi) WBPaper00038381
- apb-1: (RNAi) WBPaper00038381
- kin-19: (RNAi) WBPaper00038381
- noca-1: (RNAi) WBPaper00038381
- arf-1: (RNAi) WBPaper00038381
- rpn-1: (RNAi) WBPaper00038381
- sly-1 (Sec1 family domain-containing protein 1): (RNAi) WBPaper00038381
- vha-4: (RNAi) WBPaper00038381
- atp-2: (RNAi) WBPaper00038381
- mrg-1: (RNAi) WBPaper00038381
- C02F5.12: (RNAi) WBPaper00038381
- tln-1: (RNAi) WBPaper00038381
- sar-1 (Small COPII coat GTPase SAR1): (RNAi) WBPaper00038381
- timm-23: (RNAi) WBPaper00038381
- puf-11: (RNAi) WBPaper00038381
- szy-4: (RNAi) WBPaper00038381
- pes-8: (RNAi) WBPaper00038381
- zmp-2: (RNAi) WBPaper00038381
- hmgr-1: (RNAi) WBPaper00038381
- dlc-1: (RNAi) WBPaper00038381
- pab-1: (RNAi) WBPaper00038381
- ify-1: (RNAi) WBPaper00038381
- cul-5: (RNAi) WBPaper00028947
- spin-2: (RNAi) WBPaper00038381
- vha-2: (RNAi) WBPaper00038381
- perm-1: (RNAi) WBPaper00038381
- sec-12: (RNAi) WBPaper00038381
- itr-1: (RNAi) WBPaper00038381
- puf-3 (PUM-HD domain-containing protein): (RNAi) WBPaper00038381
- lin-45 (Raf homolog serine/threonine-protein kinase): (RNAi) WBPaper00038381
- rbx-2: (RNAi) WBPaper00028947
- ect-2: (RNAi) WBPaper00038381
- R186.3: (RNAi) WBPaper00038381
- ZK686.3: (RNAi) WBPaper00038381
- F59C6.12: (RNAi) WBPaper00038381
- cgh-1: (RNAi) WBPaper00038381
- C49A9.9: (RNAi) WBPaper00038381
- plc-1: (RNAi) WBPaper00038381
- rho-1: (RNAi) WBPaper00038381
- vha-16: (RNAi) WBPaper00038381
- copb-2: (RNAi) WBPaper00038381
- rmd-1: (RNAi) WBPaper00038381
- cul-2: (RNAi) WBPaper00028947
- gld-3: (RNAi) WBPaper00038381
- rpt-5: (RNAi) WBPaper00038381
- F21D5.7: (RNAi) WBPaper00038381
- nmy-2: (RNAi) WBPaper00031424; (RNAi) WBPaper00038381
- oops-1: (RNAi) WBPaper00038381
- rpt-3 (putative 26S proteasome regulatory subunit 6B): (RNAi) WBPaper00038381
- fdps-1: (RNAi) WBPaper00038381
- vha-8: (RNAi) WBPaper00038381
- ostd-1: (RNAi) WBPaper00038381
- T02H6.3: (RNAi) WBPaper00038381
- spcs-2: (RNAi) WBPaper00038381
- orai-1: (RNAi) WBPaper00038381
- rnr-2: (RNAi) WBPaper00038381
- hrpr-1: (RNAi) WBPaper00038381
- ggtb-1 (putative geranylgeranyl transferase type-2 subunit beta): (RNAi) WBPaper00038381
- vha-17: (RNAi) WBPaper00038381
- copz-1: (RNAi) WBPaper00038381
- pat-10: (RNAi) WBPaper00038381
- air-1: (RNAi) WBPaper00038381
- spcs-3: (RNAi) WBPaper00038381
- F15D3.4: (RNAi) WBPaper00038381
- snap-29: (RNAi) WBPaper00038381
- F49C12.12: (RNAi) WBPaper00038381
- sec-23: (RNAi) WBPaper00038381
- rpn-3: (RNAi) WBPaper00038381
- agef-1: (RNAi) WBPaper00038381
- vha-13: (RNAi) WBPaper00038381
- fars-1: (RNAi) WBPaper00038381
- let-765: (RNAi) WBPaper00038381
- sec-61.A: (RNAi) WBPaper00038381
- cdk-1: (RNAi) WBPaper00038381
- unc-45: (RNAi) WBPaper00038381
- atp-1: (RNAi) WBPaper00038381
- hmgs-1: (RNAi) WBPaper00038381
- Y24D9A.9: (RNAi) WBPaper00038381
- Y24D9A.10 (ncRNA): (RNAi) WBPaper00038381
- mup-2: (RNAi) WBPaper00038381
- tbg-1: (RNAi) WBPaper00038381
- pas-3: (RNAi) WBPaper00038381
- efr-3: (RNAi) WBPaper00038381
